aggressive periodontitis 1
Danio rerio, Alliance of Genome Resources disease annotations

A periodontitis that has material basis in homozygous mutation in the CTSC gene on chromosome 11q14.

Identifier: DOID:0061237
Synonyms: juvenile periodontitis; PDON1; prepubertal periodontitis
Parent terms: is a aggressive periodontitis
Evidence codes: IEA electronic annotation

Associated genes (1):
- ctsc (cathepsin C): implicated via orthology, IEA based on CTSC (Hsa)
